Disease: pituitary adenoma 5, multiple types
Species: Homo sapiens
Database: GenCC gene-disease validity submissions
Identifier: MONDO:0054601

Genes (1):
- CDH23 (cadherin related 23): limited (unknown, Natera)
